Dent disease 1
Danio rerio, Alliance of Genome Resources disease annotations

A Dent disease that is characterized by manifestations of complex proximal tubule dysfunction with low-molecular-weight proteinuria, hypercalciuria, nephrolithiasis, nephrocalcinosis, and progressive renal failure and that has material basis in mutation in the CLCN5 gene on chromosome Xp11. Extra-renal involvement is absent.

Identifier: DOID:0081453
Synonyms: DENT1; DENT DISEASE TYPE 1; Hypercalciuric Urolithiasis, X-Linked; Nephrolithiasis 2; Nephrolithiasis, hypercalciuria, x-linked; Nephrolithiasis, Hypercalciuric, X-Linked
Parent terms: is a Dent disease
Evidence codes: IEA electronic annotation

Associated genes (2):
- clcn5a (Cl-/H+ antiporter 5a): implicated via orthology, IEA based on CLCN5 (Hsa)
- clcn5b (Cl-/H+ antiporter 5b): implicated via orthology, IEA based on CLCN5 (Hsa)
